Organism: Gallus gallus
Source: Gene Ontology annotations
Aspect: cellular component
Evidence codes: IBA biological aspect of ancestor; IDA direct assay; IEA electronic annotation; ISS sequence or structural similarity

Genes annotated directly (9):
- CCNL2 (cyclin L2): is active in, IEA | located in, IEA; ISS
- FYTTD1 (forty-two-three domain containing 1): is active in, IBA | located in, IEA; ISS
- IQCH (IQ motif containing H): is active in, IEA
- SAP30BP (SAP30 binding protein): is active in, IEA
- SF3B1 (splicing factor 3b subunit 1): is active in, IEA | located in, IEA
- SRSF1 (serine and arginine rich splicing factor 1): is active in, IBA | located in, IEA; ISS
- SRSF3 (serine and arginine rich splicing factor 3): is active in, IBA; IEA | located in, IEA
- TENM1 (teneurin transmembrane protein 1): located in, IDA PMID:15777793; IEA
- ZC3H14 (zinc finger CCCH-type containing 14): is active in, IEA | located in, IEA; ISS

Genes annotated directly: located in, IEA (205):
CASC3, DGKZ, SPOP, DHX36, SRPK1, THOC3, AR, CHD5, PRCC, CNOT7, TOPORS, GSC, MAML2, PALB2, RNPS1, SARNP, DDX17, HBP1, MKL2, FTO, TFIP11, GLI3, PSKH1, RBM15, CDC34,
ISY1, CRY2, NRDE2, UBASH3A, SAP130, CRNKL1, SNRPB2, NXF1, PLRG1, ZNF830, DDX46, RREB1, TKT, GCNT1, NR4A1, HSBP1, SNW1, THRAP3, ZBTB18, NCAPG2, MSX2, PRPF6, UNC45A, RSRC1, ADAMTS4,
STK17A, LOC121112994, SPRTN, AP5Z1, DHX15, CTR9, DDX5, SKIV2L2, PPP4R3A, FEV, ZC3H18, YLPM1, CWC25, PNN, NONO, COPS4, CDK12, PRKAA2, BRD2, PPIG, SRSF11, SRRM1, THOC7, A0A8V1ALD4, TOE1,
FANCG, TCF12, NFKBIZ, TCIM, DYRK3, PIP5K1A, USH1G, TAF5L, API5, DDX42, PARN, SCNM1, RBM23, SART3, NOC3L, HP1BP3, SMURF2, ZBTB32, WRN, RFXAP, RBM15B, SNRNP40, NSRP1, IL15, WT1,
CDC40, RBBP6, NR2F6, BASP1, EAPP, BAZ2A, SREK1, BCAS2, METTL3, PRPF4B, SDCBP2, JADE1, MAML1, GCAT, SRSF6, BMP2K, RTEL1, MAPK14, VIRMA, KAT6A, PATL1, RBM25, ZNF821, HNRNPU, DGKQ,
PIAS1, NR3C1, NRIP1, PHF5A, RBM11, ARL6IP4, CACTIN, PRPF4, PPIH, LOC107048990, THAP8, PSME4, PIAS3, SRSF4, OGG1, RNF34, WBP4, U2AF1, GLIS2, POMP, PRPF3, ZNF106, SF3A1, CWC15, PARK2,
EFTUD2, AKAP8L, PRPF19, KAZN, C6orf106, PRPF40A, MBD4, MEF2C, BCLAF1, DAZAP2, ATOH8, FOXO4, VPS72, BRD1, SNRPA1, NDC80, SRP54, YTHDC1, CCNL1, TCP11X2, DZIP1, LHPP, S100A11, HOXA6, RFWD2,
POU4F2, OIP5, PLAG1, PAK2, PRPF18, SMG7, SFPQ, SCAPER, SMC4, LPXN, FAM107A, RSBN1L, MAML3, SYF2, SRPK2, SMNDC1, EP400, PPP1R16B, SDE2, H2AX, MSL1, CDK13, HSF4, GRK5, PPIE,
BARD1, RADX, TERT, DACH1, RAD18

Genes annotated directly: is active in, IBA | located in, IEA (14):
A0A8V0YCN8 AKAP17A ALKBH5 FAM76B HSPB3 PLCB1 PNISR PPP1R8 RBM14 RMI2 SRSF10 SRSF2 SRSF5 SRSF5A

Genes annotated directly: located in, IEA; ISS (8):
- ABITRAM (actin binding transcription modulator)
- HABP4 (hyaluronan binding protein 4)
- SLU7 (SLU7 homolog, splicing factor)
- CWC22 (CWC22 spliceosome associated protein homolog)
- CBLL1 (Cbl proto-oncogene like 1)
- HIF1A (hypoxia inducible factor 1 alpha subunit)
- CPSF6 (cleavage and polyadenylation specific factor 6)
- SETD1A (SET domain containing 1A)

Genes annotated directly: is active in, IBA (7):
AKAP17B, FAM76A, FYTTD1L, LOC100859276, SRSF7, SRSF7L, ZC3H13

Genes annotated directly: located in, ISS; IEA (11):
- ARGLU1 (arginine and glutamate rich 1)
- ASCC3 (activating signal cointegrator 1 complex subunit 3)
- CIR1 (corepressor interacting with RBPJ, 1)
- CSNK1A1 (casein kinase 1 alpha 1)
- EAF2 (ELL associated factor 2)
- EIF4A3 (eukaryotic translation initiation factor 4A3)
- MAGOH (mago homolog, exon junction complex core component)
- PSPC1 (paraspeckle component 1)
- SMU1 (DNA replication regulator and spliceosomal factor)
- SUMO1 (small ubiquitin-like modifier 1)
- ZC3H11A (zinc finger CCCH-type containing 11A)

GO term: nuclear speck
A discrete extra-nucleolar subnuclear domain, 20-50 in number, in which splicing factors are seen to be localized by immunofluorescence microscopy.
Identifier: GO:0016607
Synonyms: nuclear speckle; nuclear speckles; splicing speckle
Parent terms: is a nuclear ribonucleoprotein granule
